methionine metabolic process (GO:0006555)
Danio rerio, FishEnrichr library GO Biological Process GeneRIF Predicted zscore

Set type: genes predicted for the term from their co-expression with genes already linked to it

Genes (95):
- utp25 (UTP25 small subunit processor component)
- gata5 (GATA binding protein 5)
- etv4 (ETS variant transcription factor 4)
- cdkn1ca (cyclin dependent kinase inhibitor 1Ca)
- tbx16 (T-box transcription factor 16)
- gata6 (GATA binding protein 6)
- ruvbl2 (RuvB-like AAA ATPase 2)
- her7 (hairy and enhancer of split related-7)
- ssrp1a (structure specific recognition protein 1a)
- actn2b (actinin, alpha 2b)
- gemin2 (gem nuclear organelle associated protein 2)
- hdac1 (histone deacetylase 1)
- e2f1 (E2F transcription factor 1)
- ddx39ab (DExD-box helicase 39Ab)
- nxt2 (nuclear transport factor 2-like export factor 2)
- tor1 (torsin family 1)
- esco2 (establishment of sister chromatid cohesion N-acetyltransferase 2)
- dpy30 (dpy-30 histone methyltransferase complex regulatory subunit)
- prmt6 (protein arginine methyltransferase 6)
- rbm24a (RNA binding motif protein 24a)
- slc43a1a (solute carrier family 43 member 1a)
- fbl (fibrillarin rRNA 2'-O-methyltransferase)
- eif4ebp3l (eukaryotic translation initiation factor 4E binding protein 3, like)
- cdk2 (cyclin dependent kinase 2)
- cdk1 (cyclin dependent kinase 1)
- mych (myelocytomatosis oncogene homolog)
- ezh2 (enhancer of zeste 2 polycomb repressive complex 2 subunit)
- apela (apelin receptor early endogenous ligand)
- sae1 (SUMO1 activating enzyme subunit 1)
- cenpw (centromere protein W)
- snai1a (snail family zinc finger 1a)
- qkia (QKI, KH domain containing, RNA binding a)
- gdf9 (growth differentiation factor 9)
- prim1 (DNA primase subunit 1)
- tdgf1 (teratocarcinoma-derived growth factor 1)
- gapdh (glyceraldehyde-3-phosphate dehydrogenase)
- ncaph (non-SMC condensin I complex, subunit H)
- eif1axb (eukaryotic translation initiation factor 1A X-linked b)
- naa10 (N-alpha-acetyltransferase 10, NatA catalytic subuni)
- eda (ectodysplasin A)
- cdc25b (cell division cycle 25B)
- snw1 (SNW domain containing 1)
- porcnl (porcupine O-acyltransferase like)
- mapk14a (mitogen-activated protein kinase 14a)
- pes1 (pescadillo ribosomal biogenesis factor 1)
- fgf3 (fibroblast growth factor 3)
- lbr (lamin B receptor)
- snu13b (SNU13 homolog, small nuclear ribonucleoprotein b (U4/U6.U5))
- nppa (natriuretic peptide A)
- smyd5 (SMYD family member 5)
- gar1 (GAR1 ribonucleoprotein)
- nop10 (NOP10 ribonucleoprotein homolog (yeast))
- vox (ventral homeobox)
- sec13 (SEC13 homolog, nuclear pore and COPII coat complex component)
- aurka (aurora kinase A)
- mdm2 (MDM2 proto-oncogene)
- dvl2 (dishevelled segment polarity protein 2)
- tpm4a (tropomyosin 4a)
- unga (uracil DNA glycosylase a)
- zar1 (zygote arrest 1)
- cnot8 (CCR4-NOT transcription complex, subunit 8)
- plrg1 (pleiotropic regulator 1)
- dtl (denticleless E3 ubiquitin protein ligase adapter)
- ddx27 (DEAD-box helicase 27)
- tnnt2a (troponin T type 2a (cardiac))
- avd (avidin)
- cdt1 (chromatin licensing and DNA replication factor 1)
- gdf3 (growth differentiation factor 3)
- elavl1a (ELAV like RNA binding protein 1a)
- asb11 (ankyrin repeat and SOCS box containing 11)
- larp7 (La ribonucleoprotein 7, transcriptional regulator)
- kri1 (KRI1 homolog)
- psenen (presenilin enhancer, gamma-secretase subunit)
- rac1a (Rac family small GTPase 1a)
- pcna (proliferating cell nuclear antigen)
- uqcrb (ubiquinol-cytochrome c reductase binding protein)
- ror2 (receptor tyrosine kinase-like orphan receptor 2)
- pou5f3 (POU domain, class 5, transcription factor 3)
- tomm22 (translocase of outer mitochondrial membrane 22 homolog (yeast))
- ttk (ttk protein kinase)
- polr1d (RNA polymerase I and III subunit D)
- ccnd1 (cyclin D1)
- metap2b (methionyl aminopeptidase 2b)
- foxi1 (forkhead box i1)
- wdr18 (WD repeat domain 18)
- ifi30a (IFI30 lysosomal thiol reductase a)
- sox19a (SRY-box transcription factor 19a)
- lrrc39 (leucine rich repeat containing 39)
- atp2b1a (ATPase plasma membrane Ca2+ transporting 1a)
- dhfr (dihydrofolate reductase)
- sox3 (SRY-box transcription factor 3)
- hspb7 (heat shock protein family B (small) member 7)
- ptbp1a (polypyrimidine tract binding protein 1a)
- dkc1 (dyskerin pseudouridine synthase 1)
- id1 (inhibitor of DNA binding 1, HLH protein)
